Organism: Homo sapiens
Source: Harmonizome dataset CCLE Cell Line Gene CNV Profiles (part 1 of 2)
Set type: cell line
Association: gene-cell line associations by copy number variation of gene across cell lines
Measurement: copy number variation by microarray

High copy number (1781):
HERC2P7, ABHD17B, C9orf85, LOC100270804, LINC00652, SCP2D1, SCP2D1-AS1, DTD1, LOC100130264, UBE2Q2P1, SPATA31F2P, DCTN3, RPP25L, SPATA31F1, CCL21, GALT, SIGMAR1, ARID3C, CCL19, CCL27, IL11RA, CNTFR-AS1, CNTFR, DZANK1, LINC00851,
MIR3192, POLR3F, RBBP9, SEC23B, SMIM26, ELAVL2, SDHAF4, SLC14A1, SLC14A2, SRD5A1, CFAP90, FASTKD3, MIR4278, TENT4A, LINC01018, UBE2QL1, LINC02145, MED10, ADCY2, MIR153-2, LOC100506585, SIGLEC15, PSTPIP2, EPG5, MIR595,
RUSC2, CIMIP2B, TESK1, MIR4667, CD72, CCDC107, SIT1, RMRP, ARHGEF39, MSMP, GBA2, RGP1, CREB3, TLN1, TPM2, CA9, SLC24A3, SPATA31G1, ESYT2, MIR5707, NCAPG2, LOC442132, MGME1, OVOL2, SNORD17,
SNX5, KAT14, PET117, MTRR, NFX1, AQP7, NSUN2, AQP3, NOL6, MIR4458, MIR4458HG, LOC729506, DNAJB5, PHF24, VIPR2, LINC00689, ATP8B5P, FANCG, ATOSB, VCP, STOML2, PIGO, KRT82, KRT75, UNC13B,
SUGT1P1, ANKRD18B, MIR4636, TAS2R1, SNORD123, SNHG18, BANF2, BFSP1, CHMP5, BAG1, SPINK4, ATPSCKMT, LOC284009, CNPY1, EN2, INSIG1, PAXIP1-AS2, PAXIP1, PAXIP1-DT, HTR5A-AS1, HTR5A, LOC100130849, POM121L12, SHH, MACROD2-AS1,
SMU1, B4GALT1, DSTN, DNAJA1, APTX, RRBP1, TMEM215, MNX1, MNX1-AS1, LOC285889, RNF32, RNF32-DT, LINC00244, LMBR1, NOM1, UBE3C, DNAJB6, KRT84, KRT6B, KRT6A, KRT5, FGL2, LINC02915, CCDC146, SEMA5A,
JMJD7, PLA2G4B, JMJD7-PLA2G4B, ANXA2P2, PTENP1, PRSS3, ANKRD33B, ROPN1L, CCT5, MARCHF6, LOC285692, DAP, CMBL, GSAP, TSLIG3B, RASGRP1, LINC02694, SPRED1, PCSK2, ZNF133, MIR147A, KRT6C, KIF16B, TMCO5A, PLA2G4D,
PLA2G4E, KNSTRN, PHGR1, DISP2, CCDC9B, MIR4310, MAPKBP1, MRPL42P5, RPUSD2, EHD4, LOC642423, GPR176, ANKRD63, LINC01193, SRP14, EIF2AK4, TOPORS, TZMP1, RIGI, ACO1, APTR, RSBN1L, PTPN12, IVD, CHST14,
BAHD1, UBR1, CDAN1, TTBK2, OTOR, SNRPB2, MIR627, TMEM87A, EXD1, OIP5, OIP5-AS1, CHP1, NDUFAF1, NUSAP1, CLIP2, TMEM60, PHTF2, HAUS2, LRRC57, DKFZp434L192, LOC650226, TGM5, TGM7, ZSCAN29, EPB42,
LCMT2, MAPDA, CCNDBP1, TMEM62, TUBGCP4, RIN2, NAA20, PAK6-AS1, BUB1B, PAK6, BMF, S100A9, PLCB2, LOC728743, RARRES2, REPIN1, LINC00996, ZNF775, PMCHL2, LRRC61, ZBED10P, GIMAP8, GIMAP4, GIMAP7, NDUFB6,
GIMAP6, GIMAP1, GIMAP5, TMEM176A, TMEM176B, GIMAP1-GIMAP5, MIR3907, AOC1, CRYGN, WDR86-AS1, GBX1, WDR86, KCNH2, ABCB8, ASIC3, TAF1L, TMUB1, FASTK, MIR671, ASB10, ABCF2, SMARCD3, CHPF2, NUB1, CDK5,
SLC4A2, ATG9B, DYNC2I1, NOS3, ITPKA, SNAP23, TYRO3, LTK, MIR626, MGA, SPTBN5, NF1P2, UBAP1, SNORD121A, UBE2R2, S100A12, GTF2IRD1, RPL13AP17, AGAP3, GSTA2, DUOX1, DUOXA1, DUOXA2, TERB2, XRCC2,
RTF1, MIR4510, TP53BP1, GJD2, VPS39, GANC, PLA2G4F, EIF3J, EIF3J-DT, CAPN3, CTDSPL2, DPH6-DT, JAG1, RHEB, MKKS, SNAP25, LAMP5, STARD9, ZNF106, SLX4IP, DPP6, PRKAG2-AS1, PRKAG2, CRNKL1, SRP14-DT,
KATNBL1, KRABD3, ZNF467, SSPOP, DCAF12, UBAP2, CSNK1A1P1, THBS1, KNL1, RPAP1, MAP1A, KIF24, NUDT2, SIRPA, PDYN, LINC01433, PHKG1, SUMF2, ACTR3B, PRNP, ADRA1D, PRNT, PRND, STK35, SLC4A11,
ZNF786, ZNF425, ZNF398, ITPA, MYORG, ELL3, SERF2, MIR1282, SERINC4, HYPK, MFAP1, SERF2-C15ORF63, EMC7, PGBD4, SLC23A2, RASSF2, TGM6, SNORD119, SNRPB, TGM3, PCNA, PCNA-AS1, TMEM230, LOC643406, LINC00658,
PATL2, B2M, RAD51-AS1, SPG11, MIR3147, GUSBP10, ZNF479, LINC00654, LOC339593, ZNF716, ANKEF1, SNAP25-AS1, DTX2P1-UPK3BP1-PMS2P11, PAK5, GOLM2, LINC01242, PDIA3, LINC01003, FABP5P3, CHCHD2, NUPR2, GALNT11, GALNTL5, ZNF746, ZNF777,
SPEF1, CDC25B, CENPB, ZNF767P, AP5S1, ADAM33, GFRA4, ATRN, SMOX, SIGLEC1, MIR103B2, MIR103A2, DNAAF9, GCHFR, RMDN3, DNAJC17, C15orf62, LPCAT4, NUTM1, EMC4, NOP10, ZNF783, ZNF212, ZNF282, SLC12A6,
LOC155060, SIRPG, LOC100289473, MAVS, CPXM1, C20orf141, PCED1A, TMEM239, EBF4, LOC145845, VPS16, PTPRA, ZNF343, MIR1292, NOP56, SNORD86, SNORD57, SNORA51, SNORD110, SNORD56, IDH3B, TMC2, DEFB129, DEFB132, TRIB3,
ZCCHC3, SOX12, DEFB128, DEFB126, DDRGK1, LZTS3, FASTKD5, DEFB127, UBOX5-AS1, UBOX5, AVP, OXT, MRPS26, GNRH2, ZFYVE19, FSIP1, AVEN, TMCO5B, CHRM5, SNORA15, CCT6A, NIPSNAP2, PSPH, MRPS17, KRT85,
NRSN2, PANK2, SPMIP6, ENHO, DNAI1, ENTPD6, FAM219A, MIR3942, MEIS2, SEPTIN14, ZNF713, ANP32AP1, ZNF770, AQR, PIN4P1, WDR76, CATSPER2P1, CEMIP2, GPCPD1, PROKR2, RAD51, ATP6V0E2, ATP6V0E2-AS1, ACTC1, FRG1BP,
TRIM69, ZNF862, RNF24, GIMAP2, CHGB, LRRN4, TRMT6, FERMT1, CRLS1, MCM8, SHLD1, ADISSP, BMP2, HSPA12B, KIZ, ADAMTS7P1, GOLGA6L10, SYNDIG1, SIRPD, FLJ33581, INO80, GNAT3, PPP1R14D, PYGB, TCF15,
RNY4, CSNK2A1, SRXN1, RBCK1, TBC1D20, SLC52A3, CDIN1, GGTLC1, CCDC32, DLL4, VSX1, ACSS1, LOC284798, FKBP9P1, PMS2P9, CST7, APMAP, TPGS2, NOL4, CDS2, ARHGAP36, FKBP1A, C20orf202, SDCBP2-AS1, TMEM74B,
FKBP1A-SDCBP2, SDCBP2, SNPH, NSFL1C, HPVC1, SIRPB2, MIR5583-2, MIR5583-1, FAM110A, PSMF1, ANGPT4, NCOR1P1, LINC01446, RICTOR, RHOV, MIR211, MTMR10, FAN1, NKX2-4, KC6, PIK3C3, KLF13, LOC283710, CST2, GOLGA8B,
GREM1, EGFLAM-AS4, EGFLAM, HAO1, TMX4, SEMA3C, INSM1, CST5, RALGAPA2, CHAC1, VPS18, OTUD7A, FRMD5, CST1, BLOC1S6, MAGI2-AS3, KMT2C, SPINT1, RSPO4, VSTM2A-OT1, VSTM2A, RAD21L1, TRPM1, LOC646719, SLC1A3,
CTNND2, XRN2, MIR663A, MIR663AHG, HGF, GDNF, MIR3650, OSMR, NKX2-2, HERC2P10, CST9L, SCRT2, INO80C, MIR147B, COXFA4L3, SLC30A4, HMGN2P46, SYT4, C20orf96, ZNF397, ZSCAN30, ZNF271P, ZNF24, ZNF396, NANP,
DUOX2, NUP155, CPLANE1, NIPBL, GNAI1, ACTR3C, DAP3, CST4, CST9, MSTO2P, CST3, IL7R, SPEF2, FAM182B, DPH6, C18ORF21, ABHD12, SLC28A2, CSTL1, CST11, CST13P, MAGI2-AS2, IGSF1, OR13H1, CFAP61,
FHOD3, PAX1, NADK2, CELF4, SKP2, MIR580, ASXL3, LMBRD2, MIR3975, RIT2, PPIP5K1, LIFR, CXCL3, PPBPP2, CD36, FMN1, GATM, AFG2B, DTNA, SCG5, CAPSL, DEFB125, ZNF337, UGT3A2, UGT3A1,
KIAA1328, NAPB, GZF1, NXT1, SLC39A6, ELP2, LINC01432, VOPP1, LANCL2, MIR548M, MIR187, SQOR, MOCOS, LINC00656, MIR4318, PF4V1, CXCL1, MAPRE2, GALNT1, PF4, CXCL5, PPBP, WDR70, THBD, SSTR4,
RANBP3L, NINL, CST8, TTC23L, RAD1, DNAJC21, BRIX1, AGXT2, SLITRK3, CD93, TAF9B, MIR4637, OTULINL, TENT5D, CXCL8, TBX22, P2RY10, ITM2A, LPAR4, MIR4328, RTL3, CYSLTR1, GPR174, FIRRE, CXCL6,
MIR4319, SETBP1, PCLO, OTULIN, ANKH, LOC100130744, PRLR, DNAH5, SLC25A51P1, RAI14, LMBRD1, SEMA3E, SEC61G, LOC284788, FOXA2, LINC00261, SEMA3A, MARCHF11, COL9A1, RETREG1, ZNF622, LINC01192, RASSF6, MYO10, PGK1,
BCHE, FLRT3, WHAMMP1, ZIC4, ZIC1, COL19A1, CACNA2D1, ZCCHC12, COPS2, NDUFAF4P1, MIR4716, SEMA3D, MIR548AQ, CYFIP1, POU2AF1, MIR4491, EGFR-AS1, PLCB4, NDUFAF5, CLDN12, GRM3, ELAPOR2, GTPBP10, DOCK11, FBXL7,
FAM135A, SH3BGRL, HMGN5, BRWD3, SECISBP2L, TYRO3P, FAM133A, NAP1L3, MIR924HG, SLC12A1, TEX47, NRG4, FBXO22-AS1, FBXO22, SLC45A2, RXFP3, MIR4313, CIMAP1C, DNM1P35, TARS1, LOC340113, LONRF3, POP7, TUBGCP5, CTXN2, ADAMTS12,
PLOD2, BTBD3, GNB2, GIGYF1, PILRB, TFR2, PCOLCE, MOSPD3, ACTL6B, ESF1, STEAP1, DPY19L2P4, SAP25, LRCH4, PCOLCE-AS1, FBXO24, TMEM243, MAGT1, ATP7A, PGAM4, COX7B, EGFR, DMTF1, SEL1L2, PLSCR4,
AGFG2, PLSCR2, PLSCR5, TP53TG1, TSHZ2, MIR5692A1, IL13RA1, WDR44, MIR1277, CFAP69, FBN1, NPR3, SUB1, SRI, STEAP4, CROT, GINS1, LOC283683, PLSCR1, PMS2P1, SPDYE3, AMACR, C1QTNF3, RUNDC3B, P2RY13,
DUT, PILRA, SLC25A40, SPACDR, MEPCE, PPP1R35, TSC22D4, NYAP1, ZCWPW1, PURPL, STEAP2, SLC24A5, NIPA2, MYEF2, GPC2, PVRIG, COPS6, TRAPPC14, CNPY4, GAL3ST4, CASTOR3P, STAG3, MBLAC1, MIR4658, LAMTOR4,
TAF6, AP4M1, MIR93, MIR106B, MCM7, MIR25, EID1, RPRD1A, CEP152, SHC4, CPA3, CPB1, ISM1, ISM1-AS1, AGTR1, LSP1P3, SPTLC3, FZD1, ABCB4, TSC22D3, ATRX, CKMT1B, ZKSCAN1, PRDM9, ZNF3,
CDK14, ZSCAN21, UBE3A, SIAH2, TMEM266, GOLGA6A, MIR4279, NEIL1, MIR631, MAN2C1, COMMD4, MTMR12, GOLGA6D, GOLGA6C, PRMT2IP, DROSHA, C5orf22, NKRF, SEPTIN6, NIPA1, CDH6, ZFR, PMCHL1, THSD7B, TEX13A,
TMEM14EP, ETFA, GPR87, GPR171, P2RY14, GOLGA6L7, MIR1911, MIR1298, PGRMC1, DBF4, EPO, CDH9, LOC100134868, P2RY12, SLC25A5-AS1, SLC25A5, MBNL1-AS1, NSMCE3, TASP1, SNORD115-47, SNORD115-42, SNORD115-45, SNORD115-44, AZGP1P1, AZGP1,
MGC72080, SNORD115-48, IGSF10, WWTR1-AS1, MIR5186, AADACL2, GALK2, SNORD115-41, SNORD115-40, FGF16, GYG1, UBL7-DT, LOC100289656, LOC340107, UBL7, NUTM2G, ATP5MF, CPSF4, LINC02877, PDCD6IPP2, ERICH6, LOC283731, SNX33, CSPG4, ASNS,
PPCDC, SCAMP5, WHAMMP2, ATP5MF-PTCD1, STEEP1, UBE2A, MIR766, PTCD1, BUD31, TGFBR1, ABCB1, ALG2, CLRN1, SEC61B, CLRN1-AS1, WHAMMP3, GJC3, TRIM4, OR2AE1, COL15A1, ANP32B, TGIF2LX, PFN2, LOC646903, C1QTNF3-AMACR,
HERC2, ISLR2, SNORA35, MIR1912, MIR764, MIR1264, ISLR, KIAA1210, MIR4715, MIR5692C2, CYP3A43, CYP3A4, STRA6, FAM182A, ARHGAP11A, RPS6KA6, SNORD115-1, FGF7, CHRNA7, AADACP1, SIN3A, CPXCR1, RNF13, ZNF462, UBE2Q2,
DTWD1, SNORD115-20, SNORD115-23, SNORD115-22, SNORD115-25, SNORD115-24, SNORD115-26, SNORD115-28, SNORD115-37, SNORD115-33, SNORD115-30, PWAR4, SNORD115-34, SNORD115-35, SNORD115-38, SNORD115-39, HLTF, HLTF-AS1, PPP3R2, RNF20, SNORD115-14, SNORD115-16, SNORD115-17, SNORD115-27, SNORD115-18,
SNORD115-19, SNORD115-13, KLHL13, ARHGEF26, WWTR1, TRA2B, TM4SF4, DGKG, IMP3, HCFC2, STRC, NFYB, ZKSCAN5, ZNF394, BHLHA15, ZNF789, SEMA7A, LOC729739, CYP11A1, LMTK2, HPS3, TDRD7, TMOD1, TRIO, LOC286359,
MAGEL2, KLHL4, IGF2BP2-AS1, EDC3, CLK3, SNUPN, TMEM38B, SCAMP2, ARID3B, FAM219B, MPI, P2RY1, COX5A, RPP25, SOWAHD, RPL39, SNORA69, UPF3B, NDUFA1, RNF113A, NPTX2, PTPN9, KRTAP9-8, PDAP1, TMEM225B,
ZSCAN25, CYP3A5, CYP3A7, ANKUB1, COMMD2, LOC643486, CYP3A7-CYP3A51P, GALNT12, ZNF655, ZBED8L, ZNF804B, POU3F4, HEMGN, TRMO, TRIM14, ZNF510, NANS, TM4SF1, CT83, FOXE1, SERP1, EIF2A, SLC6A14, PLCB1, MIR448,
XPA, NCBP1, HCN4, SNORD115-2, PGAP4, CHM, CYLC1, PWAR1, MED12L, CCDC33, SNHG14, MBNL1, SLC71A3P, TJP1, FAM227B, LOC253573, LINC00929, ATP10A, RAP2B, DHX36, LOC441454, GABRA5, ARHGEF26-AS1, AADAC, PWWP3B,
ENTREP2, HEXA-AS1, CP, PRPS1, GRIN3A, SNORD115-21, SNORD115-31, SNORD115-15, SNORD115-32, SNORD96B, MIR3978, NXT2, NMRAL2P, BRI3, TECPR1, TSTD2, CTSV, GAS2L1P2, ARPC1A, C9orf152, CCDC180, ARPC1B, LOC91450, SH2D7, GOLGA8DP,
ETV5, MAP3K13, TM4SF18, TMEFF1, CAVIN4, ANKS6, IGF2BP2, ATP1B4, PALM2AKAP2, CUL4B, RPS26P11, NDN, TMEM255A, ZBTB33, RHOXF1, NKAPP1, OCA2, TAL2, FKTN, CYP1A1, GPR149, CYP1A2, MIR3609, TMEM130, LMAN1L,
ULK3, CPLX3, MIR4513, CSK, CDH18, NAP1L2, NAP1L6P, CDX4, MSANTD3, IDH3A, NAALADL2-AS3, CDH12, HDC, SLC27A2, CIB2, RAD23B, SMC2, BAAT, ZNF189, MRPL50, ALDOB, LOC645752, MAGEE1, KRTAP9-3, AGTR2,
TSC22D2, TRPC5OS, TRPC5, NEO1, KLF4, SNORD116-5, SNORD116-7, SNORD116-2, SNORD116-8, SNORD116-6, SUCNR1, SNORD116-9, SNORD116-3, SNORD116-4, SNORD116-1, HDX, SNORD116-25, SNORD116-27, SNORD116-21, SNORD116-10, SNORD116-12, SNORD116-24, SNORD116-26, SNORD116-22, SNORD116-23,
SNORD116-28, SNORD116-20, SNORD116-29, SNORD116-19, SNORD116-18, SNORD116-11, SNORD116-13, SNORD116-15, SNORD116-14, SNORD116-17, SNORD116-16, SNORD64, SNORD107, SNORD108, PWARSN, PWAR5, SLC25A43, HABP4, UPK3BL1, REC114, NPTN, POLR2J2, APBA2, ZNF782, LOC100132781,
CPEB1, LOC283692, LOC338963, AP3B2, LOC283693, WHAMM, FSD2, SCARNA15, INSYN1, CD276, RIPPLY1, CLDN2, RADX, TBC1D21, ATP8B4, LOC145837, STX17, ERP44, TMEM164, MIR629, TLE3, KCNE5, MME, GUCY2F, SENP2,
TXNDC8, RPA4, MYH16, TBC1D2, EID3, LINC00593, RLIM, KPNA7, TMEM41A, SUGT1P4-STRA6LP-CCDC180, LOC100499484, CORO2A, TBC1D2B, LIPH, SAMD9, CT47A7, CT47A4, CT47A3, CT47A2, CT47A1, CT47A9, CT47A8, GLUD2, CT47B1, CT47A6,
CT47A5, CT47A12, CT47A11, CT47A10, MCTS1, C1GALT1C1, TAF7L, CENPI, TIMM8A, DRP2, EHHADH-AS1, MSANTD3-TMEFF1, LINC01501, EHHADH, TEX10, DIRAS2, MIR32, ABITRAM, STOML1, TAC1, DNM1P41, CTNNAL1, MAP2K4P1, PABPC1L2B, PABPC1L2A,
OR13C8, LOC441455, PRXL2C, SELENOT, TMEM202, STX17-AS1, SPIN1, HEXA, OR13C4, OR13C3, OR13F1, GABRB3, NRK, SERPINA7, CDC14B, PLPPR1, MTERF1, AKAP9, CYP51A1, MIR630, CAPN6, DCX, PBDC1, ALG13, DVL3,
ABCF3, AP2M1, MIR4329, AMOT, EIF2B5, ZNF367, HTR3E, PTPN3, ADAM22, CRYGS, TBCCD1, SNURF, NPAP1, ADPGK-AS1, PCDH11X, HIGD2B, ABCC5-AS1, HTR3D, RYR3, ABCC5, PARL, TSPAN3, ARMCX5, TMSB15A, NXF4

Gene list: LUDLU1
disease: carcinoma, squamous cell (Cell Line Ontology, CLO_0007417)
